Bothrops insularis: curated Gene Ontology annotations
Source: UniProt-GOA
Evidence codes: EXP inferred from experiment; ISS sequence or structural similarity

A2-type glycerophospholipase activity (molecular function, GO:0004623)
- P0DV82 (Acidic phospholipase A2 Bi PLA2): enables, EXP PMID:17953979
- P84397 (Acidic phospholipase A2 2): enables, ISS

L-amino-acid oxidase activity (molecular function, GO:0001716)
- P0DI87 (L-amino-acid oxidase): enables, EXP PMID:17983639

extracellular region (cellular component, GO:0005576)
- P0DV82: located in, EXP PMID:17953979
- P30424 (Bradykinin-potentiating peptide S4,1,2): located in, EXP PMID:2386615
- P0DI87: located in, EXP PMID:17983639
- P84397: located in, EXP PMID:17140721
- Q90X24 (Snake venom vascular endothelial growth factor toxin): located in, EXP PMID:11517227
- Q6QX33 (C-type lectin BiL): located in, EXP PMID:15519291
- P68515 (Bradykinin-potentiating and C-type natriuretic peptides): located in, EXP PMID:18200607; located in, ISS
- P30426 (Bradykinin-potentiating peptide S5,1): located in, EXP PMID:2386615
- Q5XUW8 (Zinc metalloproteinase/disintegrin): located in, EXP PMID:16006246; located in, EXP PMID:21073888
